Gene list: FERM adjacent (FA)
Species: Homo sapiens
Database: Harmonizome dataset InterPro Predicted Protein Domain Annotations
Link: https://www.ebi.ac.uk/interpro/entry/IPR014847
Set type: protein domain
Association: protein-protein domain associations by sequence similarity to domain signatures
Measurement: association by computational motif search

Genes (13):
- EPB41 (erythrocyte membrane protein band 4.1)
- EPB41L1 (erythrocyte membrane protein band 4.1 like 1)
- EPB41L2 (erythrocyte membrane protein band 4.1 like 2)
- EPB41L3 (erythrocyte membrane protein band 4.1 like 3)
- EPB41L4A (erythrocyte membrane protein band 4.1 like 4A)
- EPB41L4B (erythrocyte membrane protein band 4.1 like 4B)
- EPB41L5 (erythrocyte membrane protein band 4.1 like 5)
- FARP1 (FERM, ARH/RhoGEF and pleckstrin domain protein 1)
- FARP2 (FERM, ARH/RhoGEF and pleckstrin domain protein 2)
- FRMD3 (FERM domain containing 3)
- FRMD5 (FERM domain containing 5)
- FRMD7 (FERM domain containing 7)
- PTPN4 (protein tyrosine phosphatase non-receptor type 4)
